NCI-H661
Homo sapiens, Enrichr library DepMap CRISPR GeneDependency CellLines 2023

Set type: genes whose CRISPR knockout reduces the fitness of a cancer cell line
Resource: https://depmap.org/

Genes (487):
AARS2, ABHD17A, ACAD9, ACSL3, ACTR1B, ADAT2, ADAT3, AHCYL1, AIFM1, AKIRIN1, AKTIP, ALG8, ANAPC13, AQP7, ARHGAP29, ARID2, ARMC5, ARPC2, ASCC3, ATAD3B, ATG101, ATG3, ATG9A, ATP23, ATP2B1,
ATP5ME, ATP5MG, ATP5PF, ATP5PO, ATPAF2, ATXN10, AURKAIP1, BARD1, BCAP31, BCS1L, BET1, BIRC2, BIRC6, BRAT1, BRCA1, BRD2, BRD7, BRI3, BTAF1, C16orf86, C17orf58, C18ORF21, C19orf25, C1QBP, C3orf38,
C9orf78, CAD, CADM4, CBLL1, CCDC43, CCDC6, CDS2, CERS2, CHTF18, CHTF8, CIAO2A, CKS2, CNOT11, CNOT9, COA5, COASY, COG2, COG4, COG5, COG6, COG7, COIL, COX10, COX6B1, COX6C,
COXFA4, CSH2, CTDNEP1, CWC25, CXCL1, CYB5B, DBF4B, DDX28, DHX29, DLST, DNAJA1, DNAJC13, DNAJC19, DNAJC2, DNTTIP1, DOLK, DOLPP1, DPY30, DROSHA, DSCC1, E2F3, EARS2, ECSIT, EHMT2, EIF4E2,
EIF5B, ELAVL1, ELF2, ELMO2, ELOF1, EMC1, EMC2, EMC4, ENO1, EPC2, ERAL1, ERBB2, ERBB3, ERCC6L, ERLIN2, ESCO2, EXTL2, FAAP24, FAM50A, FARS2, FBXL12, FBXO42, FERMT2, FIG4, FLII,
FOSL1, G6PD, GADD45GIP1, GATAD2A, GATB, GCSH, GFM1, GFM2, GIGYF2, GLRX5, GMNN, GOLT1B, GPI, GRSF1, GTPBP10, GTPBP8, H2AC7, H3-4, H3C1, H3C11, H3C3, H3C4, H3C7, HARS2, HCCS,
HCFC1R1, HIKESHI, HLA-C, HMGN1, HNRNPA1, HNRNPD, HNRNPF, HSD17B10, HSD17B12, HSF1, HSP90AA1, HUS1, IDH3A, IKBKG, IMPDH2, INPP5K, INTS10, INTS14, INTS15, IRS2, ISCA1, ITGAV, ITGB5, JTB, JUN,
JUNB, KATNB1, KCTD10, KDM8, KDSR, KIF22, KLF16, KMT5B, KRABD5, KRTAP5-3, LARP1, LARS2, LCE3C, LDLR, LEMD2, LENG1, LGALS9B, LIAS, LIG1, LIG3, LRP1B, LRRC37A2, LSM12, LYRM2, MAEA,
MALL, MANF, MAP2K7, MAP3K7, MAPK14, MARCHF9, MATR3, MBD3, MBTPS2, MCEE, MCMBP, MED10, METTL17, MFSD1, MGAT1, MIPEP, MIX23, MMGT1, MPRIP, MRE11, MRM2, MRM3, MRPL11, MRPL12, MRPL14,
MRPL15, MRPL16, MRPL17, MRPL18, MRPL19, MRPL2, MRPL20, MRPL22, MRPL23, MRPL24, MRPL28, MRPL3, MRPL40, MRPL46, MRPL51, MRPL54, MRPL58, MRPL9, MRPS15, MRPS17, MRPS18B, MRPS2, MRPS25, MRPS26, MRPS27,
MRPS28, MRPS31, MRPS33, MRPS35, MRPS6, MRPS7, MT1G, MT2A, MTA2, MTERF3, MTERF4, MTF1, MTFMT, MTG1, MTIF2, MTRF1L, MZT2A, NAA35, NARS2, NASP, NCKAP1, NCOA4, NDUFA1, NDUFA10, NDUFA13,
NDUFA2, NDUFA6, NDUFA8, NDUFA9, NDUFAF3, NDUFAF4, NDUFAF7, NDUFB11, NDUFB4, NDUFB5, NDUFB8, NDUFS1, NDUFS2, NDUFS3, NDUFS7, NDUFV1, NFRKB, NGLY1, NIPBL, NISCH, NME2, NME6, NRDC, NSMCE2, NSMCE4A,
NSRP1, NSUN4, NUP58, OR1E2, OR2L5, OR4K1, OR5L2, ORC3, OST4, OTUD5, PARN, PARS2, PC, PDCD5, PDE12, PDPR, PGM3, PHACTR4, PHC1, PIK3R4, PITRM1, PKN2, PLEKHM1, PMVK, PNISR,
POLG, POLG2, POLR1G, POLR2M, POLR3D, PPA2, PPIH, PPP2R2A, PQBP1, PRCC, PRDM10, PRPF39, PRR7, PRUNE1, PSMF1, PTAR1, PTCD1, PTK2, PXN, PYM1, RAB18, RAB3GAP2, RAB7A, RALGAPB, RANBP1,
RARS2, RB1CC1, RBM12, RBM15, RBM33, RBM5, RCC1L, RELA, REV3L, RFK, RGP1, RGPD4, RNASEH2A, RNASEH2C, RNF31, RNF40, RPIA, RPRD1B, RPUSD4, RRAGA, RSAD1, RTN4IP1, RTRAF, RTTN, SCAF1,
SCNM1, SCYL1, SDHAF2, SEC11A, SEPHS2, SETD5, SFTA2, SGPP1, SHC1, SIAH1, SLC25A1, SLC25A26, SLC38A2, SLC39A10, SLC3A2, SLC4A7, SLC7A5, SLIRP, SMIM3, SOWAHC, SPCS1, SPRING1, SREBF1, SRSF9, SSBP1,
STARD7, STEEP1, SUPT20H, SUPT3H, SUPT7L, SYNCRIP, TADA1, TADA2A, TADA3, TAF5L, TAF6L, TAFAZZIN, TBL1XR1, TEAD1, TEFM, THOC6, THRAP3, TIPARP, TKT, TLN1, TMEM185B, TNPO1, TOMM70, TPRKB, TRAF2,
TRAPPC2L, TRIM43, TRIM49D1, TRMT10C, TRMT6, TRUB2, TSFM, TUBD1, TUFM, TWNK, TXNDC9, TXNRD1, UBA5, UBE2G2, UBE2H, UBE2Z, UBIAD1, UBR5, UGP2, UMPS, UNC45A, UNC50, UQCR10, UQCRB, UQCRQ,
USE1, USP1, USP17L10, USP32, UTP14A, UXS1, VAC14, VPS16, VPS39, VPS4A, VPS52, VPS53, VPS54, VTI1B, WAC, WARS2, WDR48, WDR73, XRCC2, XYLT2, YAP1, YEATS2, YME1L1, YTHDF2, ZBTB12,
ZC3H13, ZEB2, ZFC3H1, ZFP36L1, ZNF236, ZNF486, ZNF730, ZNF91, ZNF98, ZNHIT1, ZRANB2, ZSWIM8
